PMC4954754-elife-15550-fig3-data1.xlsx-Geneset mRNA PERK-Gene EIF2AK3
Homo sapiens, Enrichr library Rummagene kinases

Study: PMC4954754
Set type: gene sets mined from supplementary tables of open-access papers
Resource: https://rummagene.com/

Genes (19):
ASNS, ATF3, ATF4, ATF5, ATF6, CARS1, CEBPB, CEBPG, DDIT3, DDIT4, GADD45A, NUPR1, PPP1R15A, RELB, SLC1A4, TRIB3, WARS1, WFS1, YARS1
